creatine:sodium symporter activity
Homo sapiens, Gene Ontology annotations

Enables the transfer of a solute or solutes from one side of a membrane to the other according to the reaction: creatine(out) + Na+(out) = creatine(in) + Na+(in).

Identifier: GO:0005309
Parent terms: is a creatine transmembrane transporter activity; is a monocarboxylate:sodium symporter activity
Aspect: molecular function
Evidence codes: IDA direct assay; IEA electronic annotation; IMP mutant phenotype; ISS sequence or structural similarity; TAS traceable author statement

Genes annotated directly (2):
- A0AAG2SWV4: enables, IEA
- SLC6A8 (solute carrier family 6 member 8): enables, IMP PMID:17465020; IMP PMID:22644605; IMP PMID:25861866; IDA PMID:7945388; 6 more
